re-entry into mitotic cell cycle (GO:0000320)
Rattus norvegicus, miEAA, GO Annotations indirect mature

microRNAs (6):
rno-let-7a-5p, rno-miR-16-5p, rno-miR-18a-5p, rno-miR-26b-5p, rno-miR-322-5p, rno-miR-34a-5p
